cofilin
Homo sapiens, Harmonizome dataset Phosphosite Textmining Biological Term Annotations

Set type: biological term
Association: protein-biological term associations by occurrence of biological term in abstracts of publications describing phosphosite on protein
Measurement: association by text-mining

Genes (35):
AKT1, ANXA2, CDK1, CDKN1B, CFL1, CORO1B, DPYSL2, DSTN, EFHD2, FOXO1, GSK3A, GSK3B, HSPB1, JUN, KRT8, LIMK1, LIMK2, MAPK1, MAPK14, MAPK3, MAPK8, MAPKAPK2, MYL12B, PAK4, PFN2,
PLCG1, PPP1R12A, PRKCD, PTK2, PXN, SPRY4, SRC, SSH1, SSH2, WASL
